autosomal recessive nonsyndromic deafness 26
Homo sapiens, Alliance of Genome Resources disease annotations

An autosomal recessive nonsyndromic deafness that has material basis in homozygous mutation in the GAB1 gene on chromosome 4q31.

Identifier: DOID:0110484
Synonyms: autosomal recessive deafness 26; AUTOSOMAL RECESSIVE NONSYNDROMIC HEARING LOSS 26; DFNB26
Parent terms: is a autosomal recessive nonsyndromic deafness
Evidence codes: IAGP association of genotype and phenotype

Associated genes (1):
- GAB1 (GRB2 associated binding protein 1): implicated, IAGP
